Organism: Sus scrofa
Source: Gene Ontology annotations
Aspect: cellular component
Evidence codes: IBA biological aspect of ancestor; IEA electronic annotation

Genes annotated directly (4):
- CCDC47 (coiled-coil domain containing 47): part of, IBA; IEA
- CDC37L1 (cell division cycle 37 like 1, HSP90 cochaperone): part of, IBA
- HSPB8 (heat shock protein family B (small) member 8): part of, IBA; IEA
- PSMG1: part of, IBA; IEA

Genes annotated directly: part of, IEA (20):
- SPAG1 (sperm associated antigen 1)
- BAG3 (BAG cochaperone 3)
- SDF2L1 (stromal cell derived factor 2 like 1)
- PTGES3 (prostaglandin E synthase 3)
- CDC37 (cell division cycle 37, HSP90 cochaperone)
- DNAJB11 (DnaJ heat shock protein family (Hsp40) member B11)
- TSC1 (TSC complex subunit 1)
- STIP1 (stress induced phosphoprotein 1)
- STUB1 (STIP1 homology and U-box containing protein 1)
- PSMG3
- DNAJC2 (DnaJ heat shock protein family (Hsp40) member C2)
- HSPA14 (heat shock protein family A (Hsp70) member 14)
- WDR83OS (WD repeat domain 83 opposite strand)
- PPP5C (protein phosphatase 5 catalytic subunit)
- PIH1D2 (PIH1 domain containing 2)
- HSPA8 (heat shock protein family A (Hsp70) member 8)
- HSF1 (heat shock transcription factor 1)
- BAG2 (BAG cochaperone 2)
- SDF2 (stromal cell derived factor 2)
- DNAAF2 (dynein axonemal assembly factor 2)

Further genes annotated to more specific terms (16):
CCT3, CCT6B, TCP1, CCT6A, BBS10, CCT5, CCT2, CCT8, CCT7, CCT8L2, MKKS, HSPD1, CCT6, CCT4, A0A287BJA2, BBS12

GO term: protein folding chaperone complex
A protein complex required for the non-covalent folding or unfolding, maturation, stabilization or assembly or disassembly of macromolecular structures. Usually active during or immediately after completion of translation. Many chaperone complexes contain heat shock proteins.
Identifier: GO:0101031
Parent terms: is a intracellular protein-containing complex
Child terms with annotated genes: chaperonin-containing T-complex (16); HSP90-CDC37 chaperone complex (1)
